Congenital aneurysms of the great vessels
Homo sapiens, Enrichr library Rare Diseases AutoRIF ARCHS4 Predictions

Set type: genes associated with a disease
Resource: https://amp.pharm.mssm.edu/geneshot/

Genes (200):
TSSK1B, LAMB1, BDNF, CLMP, SH3PXD2B, ARHGAP35, SLC4A2, TRIP12, RECK, SACS, MICAL2, KDM5C, PRRX1, CCDC80, COL1A1, SEC61A1, RPTOR, NSD2, ADAMTS2, LRP1, ADAM9, AMOTL1, ALDH1L2, TBC1D2B, CYTH3,
PXDN, ACTN1, EFEMP2, SORBS3, ADAMTSL1, MXRA8, FERMT2, NDST1, PLEC, JCAD, PALM2AKAP2, GNG12, IQGAP3, PKD1P1, KANK2, CLIC4, HNRNPL, ACIN1, POFUT2, NIBAN2, EXT1, TRAM2, UBR4, LMNB2, MMP14,
DOCK1, ZNF469, LRRC59, GARIN4, DAB2, TSSK5P, RAI14, NPLOC4, ACKR5, COL5A1, GAS6, PTK7, UBE3C, FSTL1, THBS1, ZC3H7B, LMNA, LOXL1, MTOR, GTF3C1, LTBP2, KPNB1, BLTP2, ANKRD52, INCENP,
ARHGAP10, EHD2, PIEZO1, CDC42BPB, CKAP4, CAVIN1, LAMC1, ARHGEF17, CALD1, TGFBI, SPEM1, CAPN2, C16orf82, ACTN4, SYDE1, FN1, ZBTB47, COL6A1, GCN1, LMO7, TLN1, GALNT2, EPB41L2, MACF1, COL6A2,
LOXL2, LOX, PCOLCE, CDH11, PKM, GREM1, COL5A2, HUWE1, CD248, GALNT10, SPTBN1, U2AF2, DDR2, PTPN14, ECM1, AC093724.2, TRRAP, FKBP10, SRCAP, MMP2, VASN, P4HA2, NUP98, BMP1, ADAM6,
SPRR3, TIMP2, LAMB2, ABL1, SASH1, TEAD1, TPM4, CALR, URB1, POLR2A, CRNN, PARVA, SPTAN1, COL12A1, RP11-958N24.1, ABCC1, PDCD1LG2, PRRC2A, AFAP1, LPAR1, GALNT5, FNDC3B, SERPINH1, CCN1, EIF3B,
MRC2, UGGT1, DYNC1H1, CHPF2, CLPB, DNAJB8, MKI67, FLNA, CTIF, SLC12A4, ITGBL1, INPPL1, NCOR2, STC2, PRKDC, COL16A1, EVC, MYH9, HTT, MYOF, CRIM1, HDLBP, LGALS1, ITGA11, VEGFC,
MCM3AP, NOTCH2, ATP2B4, CCDC196, TNS3, ADAMTS12, PRPF8, EIF4G1, MYO1C, NEK7, ITGB1, HEG1, FRMD6, RAD23B, COL6A3, SCARF2, MPRIP, SH3PXD2A, TAOK2, KIRREL1, RANGAP1, GANAB, SUPT6H, RAB11FIP5, ADGRA2
